2 iron, 2 sulfur cluster binding
Homo sapiens, Harmonizome dataset GO Molecular Function Annotations

Interacting selectively and non-covalently with a 2 iron, 2 sulfur (2Fe-2S) cluster; this cluster consists of two iron atoms, with two inorganic sulfur atoms found between the irons and acting as bridging ligands. (Gene Ontology, GO_0051537)

Link: http://amigo.geneontology.org/amigo/term/GO:0051537
Set type: molecular function
Association: gene-molecular function associations from curated gene annotations
Measurement: association by literature curation

Genes (18):
AIFM3, AOX1, CIAPIN1, CISD1, CISD2, CISD3, FDX1, FDX2, FECH, FXN, GLRX2, GLRX5, NDUFS1, NDUFV2, RFESD, SDHB, UQCRFS1, XDH
